# SLC25A37

Organism: Homo sapiens
Source: miEAA, miRTarBase mature

microRNAs (55):
hsa-miR-6727-3p, hsa-miR-766-5p, hsa-miR-4722-3p, hsa-miR-513c-3p, hsa-miR-7151-3p, hsa-miR-6876-5p, hsa-miR-18b-5p, hsa-miR-641, hsa-miR-6778-3p, hsa-miR-6505-5p, hsa-miR-4476, hsa-miR-765, hsa-miR-150-5p, hsa-miR-4279, hsa-miR-892c-3p, hsa-miR-181a-5p, hsa-miR-3617-5p, hsa-miR-4693-5p, hsa-miR-5089-5p, hsa-miR-181c-5p, hsa-miR-552-3p, hsa-miR-6810-5p, hsa-miR-365a-5p, hsa-miR-6747-3p, hsa-miR-365b-5p,
hsa-miR-3191-3p, hsa-miR-4735-3p, hsa-miR-4704-3p, hsa-miR-5571-5p, hsa-miR-17-5p, hsa-miR-181b-5p, hsa-miR-18a-5p, hsa-miR-1976, hsa-miR-6506-5p, hsa-miR-30d-3p, hsa-miR-6504-3p, hsa-miR-582-3p, hsa-miR-6515-5p, hsa-miR-636, hsa-miR-2681-5p, hsa-miR-513a-3p, hsa-miR-30a-3p, hsa-miR-452-5p, hsa-miR-4676-3p, hsa-miR-3606-3p, hsa-miR-3144-5p, hsa-miR-4443, hsa-miR-619-5p, hsa-miR-4652-5p, hsa-miR-30e-3p,
hsa-miR-6894-5p, hsa-miR-181d-5p, hsa-miR-7-5p, hsa-miR-6814-5p, hsa-miR-7154-3p
